Organism: Homo sapiens
Source: DisGeNET, all sources
Class: Neoplastic Process

Score below 0.1, mostly text-mined (11):
- EGF (epidermal growth factor)
- FGF7 (fibroblast growth factor 7)
- FGFR2 (fibroblast growth factor receptor 2)
- ICAM2 (intercellular adhesion molecule 2)
- MMP1 (matrix metallopeptidase 1)
- PTGS2 (prostaglandin-endoperoxide synthase 2)
- TGFB1 (transforming growth factor beta 1)
- TIMP1 (TIMP metallopeptidase inhibitor 1)
- DKK3 (dickkopf Wnt signaling pathway inhibitor 3)
- FOXP3 (forkhead box P3)
- ARAP3 (ArfGAP with RhoGAP domain, ankyrin repeat and PH domain 3)

Disease: Scirrhous gastric carcinoma
UMLS: C0857002
